Relations of Homo sapiens PDYN in MSigDB transcription factor motif sets, through Pathway Commons

PDYN has its expression controlled by AR; ATP12A; FOXA1; ITGAL; KLF12; LEF1; NR3C1; TCF3.